GO term: cytoskeleton-nuclear membrane anchor activity
Species: Bos taurus
Database: Gene Ontology annotations
Description: The binding activity of a molecule that brings together a cytoskeletal protein or protein complex and a nuclear membrane lipid or membrane-associated protein, in order to maintain the localization of the cytoskeleton at a specific location of the nuclear membrane.
Identifier: GO:0140444
Synonyms: cytoskeletal protein-nuclear membrane adaptor activity; cytoskeletal protein-nuclear membrane anchor activity; cytoskeleton nuclear membrane anchor activity; nuclear membrane-cytoskeleton anchor activity
Parent terms: is a protein-membrane adaptor activity
Aspect: molecular function
Evidence codes: IBA biological aspect of ancestor; IEA electronic annotation

Genes annotated directly (4):
- AKAP6 (A-kinase anchoring protein 6): enables, IBA
- SUN2 (Sad1 and UNC84 domain containing 2): enables, IEA
- SYNE2 (spectrin repeat containing nuclear envelope protein 2): enables, IBA; IEA
- SYNE3 (spectrin repeat containing nuclear envelope family member 3): enables, IEA
